# coronary artery disease

Organism: Homo sapiens
Source: Harmonizome dataset GWASdb SNP-Phenotype Associations
Set type: phenotype
Association: gene-phenotype associations by manual GWAS curation
Measurement: genetic association by data aggregation from genome-wide association and other genetic association studies

An artery disease that is characterized by plaque building up along the inner walls of the arteries of the heart resulting in a narrowing of the arteries and a reduced blood supply to the cardiac muscles. (Human Disease Ontology, DOID_3393)

Genes (1637):
LIPA, CETP, APOC1, LDLR, ABCG8, APOE, CDKN2B-AS1, PCSK9, CFH, KCNQ1, ICAM1, PPM1E, ALDH2, TCF7L2, LIPC, CELSR2, ICAM5, RNF43, PHACTR1, SERPINE1, NT5C2, CSK, RAD50, LPL, APOB,
HMGCR, LPA, CHRNA3, CDKAL1, TOMM40, PLPP3, ATXN2, NAA25, ABO, ZC3HC1, FTO, HECTD4, UBE2Q2P1, TPTE2, GLT1D1, S1PR2, NUTF2, IGF2BP2, BRAP, ABCG2, MRPL4, TSBP1, GCKR, TRIM37, GALNT2,
SH2B3, MYL2, AGXT2, DDAH1, JAZF1, ADTRP, MTHFR, FADS2, ADAMTS7, MRAS, ABCA1, TCF21, FADS1, ITPKC, SMG8, ITPR3, LINC00240, MPO, GPSM3, JCAD, BLK, ZNF204P, SLC17A4, STK32B, ATP2B1,
ZPR1, ACAD10, KCNJ11, FCGR2A, KCTD10, HHIPL1, CYP17A1, ICAM3, CARMIL1, LY6G6F, PSMA4, BMAL1, PLA2G3, SRRM4, ABCG5, TTC39B, ZSCAN31, BTN3A3, HS3ST2, C2, SKIC2, SVEP1, KIF12, HNF4A, HCG18,
SMG6, ZNF165, CABCOCO1, WDR12, LPAL2, THADA, MIA3, SLC22A3, SMARCA4, CNNM2, SCAND3, SLCO1B1, PLEKHA7, DNAJC21, SLC12A9, LOC554223, TRIP6, ULK4, TTC41P, POLR3B, PIGQ, NVL, PCIF1, COL4A2, TRAFD1,
ZC3H3, BUD13, DNAH11, HCG9, PREX1, ANKS1A, NOTCH4, PLCD3, ADAMTS9-AS2, CACNB2, WFS1, LOC157273, DNAJC6, ABL1, LRPAP1, CLMN, KCNN2, SUGP1, UBE2Z, PSKH1, BTN2A1, DPEP3, CENPU, MTHFD1L, BCAP29,
GPN1, PROCR, NOTCH2, SIRPB2, NR1H3, IFT172, SLC17A3, COL11A2, ZNF512, CDKN2B, SRRT, ACKR1, LHFPL3, DPEP2, PSMB4, BTN2A2, JPH3, SLC35F5, MECOM, SLC30A8, SPATA31H1, PPARG, KLHL29, CUL9, SCN2A,
TRIO, IRF8, VOPP1, ALOX5, CCT2, EPB41L2, CR1L, SMAD3, LOC339975, HJV, ASB18, AR, APOA5, NCOR2, HLA-DOA, IL1RAP, GTF3C2, COL14A1, TECRL, TRDMT1, SLC22A1, ATP5MF, ZSCAN25, BUD31, SORCS3,
KIAA0319, CEP162, DIAPH3, ASTN2, MED30, DNAJC5B, HNF1A, DOCK9, HLA-DRA, FILIP1L, NLRC5, FLT1, RNF130, CUX2, LDLRAD3, IL6R, MUCL3, FNDC1, AGAP1, RPH3A, TMEM163, GALNT7, MRAP2, CHRDL1, DNM2,
LOC100131289, SGCD, GCOM1, NAALADL2, PECAM1, NIBAN2, TRIM31, SNAPC4, CADPS, LARGE2, FAM107B, DNM3, RAVER1, TCF25, MCTP2, PAPSS1, GSR, PRKAB1, PPP1R10, CST2, CXCL12, PKD1L2, LTBP2, NBEAL1, ZFHX3,
PRDM16, FMN2, BTD, SOX5, TTC7A, PELI1, AKAP13, SLC39A13, CDKN2A, FRRS1L, BCAT1, CLEC3A, ZNF655, PTCD1, BRIX1, GXYLT2, CRPPA, SORBS2, TFCP2, DLC1, ST8SIA3, TMEM233, TANC2, ZNF717, MLIP,
ARL3, CPLX2, CD40, SEZ6L, PDGFD, LITAF, ZNF101, BLOC1S5-TXNDC5, NUP50, PRKCA, OLFM4, LRP2, ACSL3, H2BC5, TYR, LRRC28, IVD, ZNF264, CASK, RIMS2, KCNK3, SERPINI1, MSRA, ARMH3, GALNT13,
KCNK13, LAMC2, ADGRB3, TNIK, HAL, APOC1P1, PNPLA1, TNRC6B, CYP1B1-AS1, FAM13A, UHRF1, CASD1, CDH13, DNM1, AFF3, LZTR1, CACNA2D4, MYO16, C10orf90, DOCK6, ST3GAL4, CASZ1, OPRM1, SPATA7, ERC2,
TAF4, ALDH5A1, RBM47, TSPAN9, CNGB3, SGCZ, NCK2, FBN2, NNT, SLC28A3, DIDO1, NECTIN2, COBLL1, LRP6, ZFPM2, CTNNA3, FNDC4, NUMB, DTNB, CSMD1, CNTNAP5, WDR33, ASIC2, LPAR3, BHMT,
HLA-DQB2, SPTLC1, TLL1, VIL1, DELEC1, RELA, FHIT, RAB4B, SPTBN4, RAD1, PRIM2, SMC5, CAMTA1, RAPGEF1, LRRC55, FSTL4, HIGD1C, FN1, PLD5, SEMA6D, UTP20, FURIN, BTBD1, LOC285627, EPHA6,
FUT9, ZFP14, CDC37, ARFGEF3, MCF2L, AKAP6, SUCLG1, CCDC63, ALDH1L1, PDE1C, LOC100130301, CAPS2, EDC4, DOCK7, MSI2, GLIS1, CDH9, HPR, SLC1A1, KCNQ3, BLTP2, CYP4F2, PPARD, HLA-DOB, SLC4A1AP,
RASGRP4, CTNNA2, PROCA1, SNRPA, ROBO1, SBF1, SHC4, LOC100287329, DLG2, IGSF5, NRG1, ATXN3, PLEKHO2, TFPI, SF3A1, PPM1L, PXDNL, MAGI1, KLHL3, BAG6, THSD4, DDX60L, ZNF536, FGD5, CLCN3,
LOC285692, CENPQ, EMID1, DAB1, EBF2, SPG7, ENTREP2, ARL15, EYA4, LINGO2, STAB2, CASC15, ZNF783, ASAP2, PCSK5, GRM4, ABCB5, IQCK, MYRF, HOTTIP, TTC9, BCAS4, ITPK1, GABRA1, UBE4B,
ANTXR1, DDX56, ATXN1, PSMD14, ARSB, PRKG1, CNTN1, ABLIM2, MACROD2, MLXIPL, GRM3, BABAM2, EIF2B4, PPM1G, NPAS3, NUP210, NAV2, LGI2, SNX18, PROKR2, PREP, ZNF513, DCPS, KIF16B, NRBP1,
SNX17, LHFPL6, EPHB1, GRIA4, FBXL7, SLCO3A1, PSORS1C1, SLC39A8, TPRG1, IBTK, OR5V1, LOC400499, VGLL4, REST, GPRC5B, FUT7, CEP128, IGF1, DNAJC13, PDE4A, ACSS1, CDK17, MEF2A, RASSF3, TMEM258,
HADHA, PLXDC2, PHLDB2, COL13A1, ARVCF, CHDH, MKLN1, FAM114A1, TRMT9B, FANK1, ZBBX, MCF2L2, ROR2, ACTN1, HLA-DQA2, GPR158, ALK, TFF1, RBP2, KAT2B, LINC01600, DDX20, EMC8, TTC23L, TOP1,
KAZN, RBBP4, IP6K3, ANO3, MARCHF10, SLC26A9, SH3BP4, ELOVL5, NRXN3, UQCC2, LSAMP, DCHS1, ZC3H11D, MTBP, NUMBL, IL16, SACK1B, MICA, IGF1R, EGFEM1P, BACH2, ASB2, SORCS1, RIMS1, GABRG3,
OSBPL10, ZMAT4, LGR5, ZNF423, SETD5, GUCY2D, SLC6A5, COL23A1, SORBS1, FEN1, LRRC49, STOML3, IRF5, SIK2, PTN, SORCS2, HOMER1, RALYL, C6orf47, TENM2, PRKN, CTR9, ERBB4, SLC9A9, KCNQ5,
LOC284395, RELN, ZNF334, RAX, DTNA, KCTD16, IL4R, PTPRG, ANK1, GDNF, HNF4G, ST3GAL3, RDH16, TPCN2, BBX, ARHGAP24, C4orf33, MTMR2, SLC22A23, LOC100507424, GABRR1, NRDE2, TTC1, ATP8B1, ATP10D,
JPH2, CLEC16A, MMUT, EGLN2, SLC38A4, NYAP2, CNTN3, KHDC1L, KDM4B, SHROOM3, TRIM9, CLNK, MYRIP, RGS7, ZBTB16, BARD1, SPMAP2L, MCCC2, TRIM27, FOXP1, CADM1, IL33R, TFEB, KIF26B, HLA-F-AS1,
DEF6, PPP2R2C, ILF3, ST8SIA1, CDH4, LY86, CNTNAP2, AURKC, OAS3, GABBR2, HS6ST3, TEAD3, FAM187B, GALNTL6, HEG1, C9orf72, DMGDH, HCG27, KIAA0825, MAD1L1, CMBL, DLK1, PLEKHG1, LOC100507291, ARHGAP20,
CLASP1, NLRP11, MEGF11, CDSN, SPATA17, MATN2, AMPD3, DGKI, PARVA, CLVS2, ACOT11, CD59, KIZ, GAB1, DCC, LRRC74A, TAP1, ARPP21, ERAP1, ACO1, FYN, SOSTDC1, CELF2, TPTE2P6, INKA2,
LRRC20, CACNA1I, PDGFRA, OXTR, HCG23, KPNA5, ADGRG5, TOR1A, DNER, EIF2AK1, BMPER, ITPR2, BLNK, SMYD4, TBL2, THAP10, PIGN, DLGAP1, PNKD, LINC00578, EPB41L4B, ALDH1A2, C1orf21, PLCG2, PPP1R18,
HNRNPA3, KCNMA1, NRXN2, MSH5, BCAS1, ATP8B4, PACRG, TBXAS1, PLB1, SMOC2, PTPRE, PRICKLE2, CNRIP1, SRGAP3, TULP1, PTPN4, ABCC9, MAPK9, SAMM50, STAU2, BAZ1B, SP140, LMO1, RALGPS1, CCDC60,
TMEM169, HEATR5B, IGFBP7, SGCG, BCL2L11, STK35, ABI3BP, PSMD11, ADAMTSL1, COL5A3, PDE10A, ADGRV1, PCCA, GPAT4, SUGCT, ZNF217, CCT5, ASRGL1, SERINC5, GRM7, PRICKLE1, XRCC5, USP6NL, LDAF1, DOK6,
GPC5, CCDC6, ADAM28, DIRAS2, CORIN, L3MBTL4, ANK3, PAK5, DENND1B, UST, TNNT2, PDE8A, C5orf34, FLOT1, KIRREL1, RBFOX1, GRAP2, LINC01630, DENND1A, VWC2L, ARHGAP42, FSTL5, MRTFA, MED27, DDX55,
PPP1R13B, HDAC9, EBF1, TUBD1, STC1, SCGN, SPTBN5, PARVB, LOC100505938, TM4SF4, MTCH2, TANC1, LOC100507462, ATE1, DHX32, OAS2, ZNF385B, PHGDH, FOXK1, STK33, IGF2, PTPRD, LOC100507195, PML, PIEZO1,
LINC00470, PEBP4, TIMELESS, ART1, LINC00507, MAGI2, IFI27L1, ST8SIA4, MYO6, ZBP1, CCDC68, ABCA4, LRMDA, EPDR1, TNFAIP6, LINC00343, PTPRN2, TMC1, GRIN2A, FAM184A, PCNX2, FBXO40, PAPPA2, TOR1B, THAP2,
NELL1, FOXN3, DCUN1D2, ATF6B, METTL15, DYNLT5, GADL1, KLHDC7A, GBE1, TMEM245, LRCH1, CARD10, TMOD1, LARP6, FGD6, BNC1, HACD4, WDR49, SH2D4A, DOCK1, WWOX, CMAHP, CAMK1D, CLEC4A, NCOA5,
KDM1B, SMYD3, MTHFS, MIOS, PCGEM1, PHRF1, FARP2, BCAN, KLC1, CORO7, RPA1, FNDC3B, LOC100288974, TCTN3, AKNA, TEX36, KCNN3, TMEM8B, DCAF5, LCT, ZNF580, CWC27, LAMP1, ALDH9A1, COL1A2,
MEOX2, FGFR1, SLC6A6, AUTS2, KLHDC10, EIPR1, POU4F3, GARNL3, EPB41L4A, GYPA, DSCAML1, LOC100129636, CASP9, IL33, HCG26, GPLD1, CMC1, XRN2, HAND2-AS1, LINC00558, TRIM40, PDIA3, DPP4, STAT5B, BID,
KLHL8, TP53BP1, SORL1, ADARB1, STX8, ROBO2, TUSC3, ABRACL, SEMA5A, TMPRSS6, BRINP3, DHRS12, SDC2, AKR1C8, GPHN, ERN1, PGBD1, GNAL, NOS3, NQO1, AFF1, ABCC1, PIP4K2A, EDNRA, CACNA1C,
PDE6C, LRRK2, PSMB9, EYS, CPNE5, WDFY2, ZNF311, ESR1, TM6SF1, LAMA3, PRKCE, MAGI3, CCDC186, PRDM15, HFE, RFX2, NRG4, ANKRD42, MMP20, TGFB3, SEMA3A, PCSK2, MARCHF1, INS-IGF2, SLC8A3,
MYO1D, PVT1, SACK1F, TMEM71, LOC643339, SMPD1, ADAMTS3, CATSPER2, WDR76, TGM7, GLI3, MEF2C, PLAUR, WDR7, RAD54L, PPP2R5C, MBP, DHX16, METTL16, P2RY6, MPPED2, AGBL1, SUSD5, NRM, PKHD1L1,
LAMA2, COMMD1, RBMS1, RAP1GAP, MPZ, LCMT2, HDGFL3, ACBD3, HLA-DMB, AQP10, STIM1, WRN, PSMB8, GRK5, UCP1, HCN4, ABCC13, TF, ZDHHC23, PSMF1, ALPK1, ECSIT, WNK2, SLIT3, TNR,
ITGB1BP1, MON2, ZSCAN29, POLR1H, ZNF664-FAM101A, ZNF664, MUC22, LDLRAD4, KPNA7, POU6F2, POLG, UBD, SEC11C, NUAK1, PDK1, TAFA2, CYP4F11, CP, EHMT2, ZDHHC14, SEMA3D, C5, COL22A1, SNX29, HECW2, JARID2,
LMOD1, DHX37, PTGFR, KCNIP4, INSC, PARM1, POLR1HASP, PRKCQ, ADORA2B, OSTF1, LOXHD1, MACF1, USP44, FMN1, HMGXB4, MCC, KSR2, ADAM19, PBX1, LOC100506851, MDGA2, AKR1C3, HMGCLL1, SH2D5, ERGIC1,
LINC02393, TMEM232, PAPLN, TRAPPC9, GALM, RING1, DEMA1, RIPOR2, CC2D2A, TH, JHY, CFB, CCDC170, UNC5C, DNMT3B, ARSG, PEX13, CYP4F12, ADGRL4, PCYOX1, DAAM1, KRT80, NHERF1, GRID2, CSF2RB,
NTRK2, NR1I2, TEAD4, ITGA9, PTPRS, FER, NAT1, MYT1L, EIF4E3, PLEKHA3, IL40, DPYD, XRCC1, RNF123, HNF1B, KDR, LOC400794, SEC22B, TMEM132D, CALN1, CSMD3, TRIM32, USP10, NR3C2, NTRK3,
VSTM4, MINDY2, PNPLA3, RORB, ENPP4, SPAG16, RAB20, DAW1, GABRP, VPS4B, EIF4G3, LARGE1, PHACTR2, EVC2, PPFIA2, FKBP5, LOC284294, TTC19, TSC22D1, BTBD9, ARHGAP44, SH3RF2, HMGA2, P3H2, ACOT12,
PDE4D, TMEM213, PCDH7, SLC7A8, IL5RA, RHOT2, SLC25A21, KRT4, LRRC8D, SELP, COBL, KLF7, NR2C1, PHACTR3, KIF2B, KCNV1, TRIM10, MAP3K14, CNTN4, LRBA, PTGDR, CNIH3, SYNPR, SH3GL3, F13A1,
GTF2A1L, NOS1AP, HLF, ADARB2, TRPM1, RCSD1, NDUFA10, ATP2B2, HSP90AA6P, CELF3, ATP6V0D1, CPNE4, SYNPO2, TRIM39, CPT2, ZNF182, COL6A6, SLC2A8, LOC283038, GAS7, CLIP1, FOXO3, NFATC2, TPGS1, HDAC4,
ABCG1, SHPK, ADD1, MYO18B, LRRC4C, CERS6, COL4A1, PSD3, HPCAL4, INAVA, WHR1, PDE3A, DHCR7, LRRC27, ILDR1, GPX5, ADK, CRB1, PTPRM, CYP19A1, CACNG2, GLDC, CUBN, VAMP8, SNRPN,
PCDHB7, MAPKAPK3, CASR, USP24, KNTC1, SLC25A45, RBMS3, NRSN1, ESR2, ABCB11, ZSWIM6, PRELID2, EFR3A, NXPE1, TSPAN5, UBA3, LEMD1, MTUS2, OSBPL6, PDGFC, BCAR3, VWF, ST8SIA2, SNAPC3, LOC339862,
ENPP5, TMEM238, SERGEF, SFTA2, SLC31A1, TADA2A, ZCWPW2, NEBL, NRXN1, FGGY, RBPMS, FGF7, SLC4A2, NFATC1, MYH11, PLXNA4, TBC1D4, ZDHHC7, LGALS3BP, LYRM4, MFAP2, HRH2, KCNB2, OR56A4, ARHGAP8,
NCS1, LOC100505921, LGI1, SERPINF1, PCCB, MAPKAP1, KIF6, OPCML, IGF2R, TOX, RORA, C6orf15, TMEM132C, TBC1D22A, SLC6A1, QTGAL, MYOF, FLJ45872, TDRD1, EDNRB, ASPH, SLC44A4, GRIA1, MTMR9LP, PRPSAP1,
ATP6V0D2, PATJ, RBM7, NFIA, NCALD, SYDE2, VCL, CA10, OTOP1, DOP1B, PTPN11, ZFAND3, BANK1, ADPRHL1, ATP6V1H, NFKB1, SCARA3, MYO3B, CLRN1-AS1, MAST4, CNTNAP1, DMD, CDCP1, P2RX4, KCNB1,
UGT2A3, ITGA4, SMPD3, FXYD6, WNK1, POC1B, F2RL1, IGSF21, SIRAL1, TTLL12, FKBP15, CYFIP2, CCSER1, AMPH, ITGA8, QRICH2, BCL2, EDN1, CDCP2, RAB22A, MYO10, TMEM26, THPO, ADCY8, GALK2,
TNS1, IL10, FDFT1, ADORA3, EDIL3, PLEKHA2, BCL10, FAM167A, CD247, LGR4, PLXNA2, RASGEF1A, TRIM29, PDGFB, USH2A, MIDEAS, OSGIN1, COL9A1, TGM4, TGM5, PRKAG2, SYNE3, MCM5, STON1-GTF2A1L, JMJD1C,
CYP24A1, EVA1A, NKAIN2, SRI, PLPPR5, TNS3, TAP2, C4orf54, NRG3, TAFA1, IKBIP, LDB2, VARS2, TNF, DCLK2, SCG5, CFAP126, B9D2, ADRA1A, LINC00536, TGFB1, GLP2R, FMOD, GLIS3, UNC79,
ETS1, GNAS, NPAS2, TRPV6, NKD1, SLC17A1, CDRT4, GALNT10, NKAIN1, GFPT2, CACNB4, SRP72, MMP24, CLCA2, CRYZ, NALF1, ATP10B, SLCO1C1, SLC27A2, GP6, MAP2K6, GLCE, CRTAM, WRNIP1, SEMA5B,
APCDD1, MYO1F, TUB, EPHB6, PPP4R1L, FOXN4, PCDH15, BIN1, TYK2, TP73, SLC24A5, PITRM1, GPR160, NDST1, C1orf52, RGS12, SEPTIN9, CFAP77, ST6GALNAC3, UGGT2, ATL1, LOC646626, SIRPA, MIAT, C1GALT1,
ITIH3, COL24A1, CISD2, WDR36, HAVCR2, SPEF2, TMPRSS4, RNF103-CHMP3, SUSD1, ATP9A, SLC10A7, SULF2, ZCCHC24, ADAM17, TNXB, ARHGAP25, SYCP2L, LTA, SOCS6, OFCC1, OPTC, YWHAQ, NUCKS1, POTEA, PTPN13,
CACNA2D1, COL26A1, RAI14, GPC6, LRP1B, MCOLN2, SUFU, SNTG2, PYGB, EPC1, LRP5, IAH1, SPRR2B, STYK1, RPA3, TSG1, ITIH1, PARVG, ACTR1A, STYXL2, CARINH, SYN3, TRIB2, SLC68A1, UNC5B,
MYEF2, ANKRD36B, SCHIP1, MMS22L, TTC27, NUP93, CALD1, PDK4, LOC100506289, MINDY4, ILDR2, ARHGEF4, NAV3, PLXDC1, PDE9A, SLC2A14, SCD5, VANGL1, SPRR2D, SPRR1B, HGSNAT, CDH6, HLCS, UBE2K, PDE11A,
LRRC43, ADGRD1, DOCK2, MB, MTHFD1, CDH11, BMPR1B, HOOK3, CARM1, C19orf38, SLIT1, CREB3L2, LOC100131347, AGXT, SMOC1, CDH2, CTNNAL1, SFMBT1, E2F1, GRM8, RBM18, ANLN, CNTN6, FAM149A, ELP1,
UBASH3A, MAB21L4, MEIS2, CBFA2T2, CMIP, C8orf34, PIK3R6, CABS1, SYT14, EVA1C, MCTP1, DDX39B, NFKBIL1, RSRP1, TRPM3, DCST1, PLEKHM3, ADAMTSL3, TIMP2, MICAL2, FLNB, CEP112, MIR99AHG, LOC645177, CHST3,
METTL24, PAX5, FAM124B, CDH8, CISD1, NOX4, DOCK5, UTS2B, NCAM1, SGK1, PCMTD1, ANKRD6, RSPH1, ZMYND11, RASL10B, LNX2, TTLL6, LPCAT1, STOX2, ACOXL, GUCY1A2, TESMIN, CUX1, CD163, TOP3B,
MAML2, LUZP1, PCAT4, CASQ2, CDH23, DYM, CALCR, GRIP1, HMCN2, HAPLN1, CD276, ARNT2, TBC1D9, TTC28-AS1, PLOD1, ANGPTL4, GJB2, SLC13A1, TAFA5, SDK1, XIRP2, NLGN1, ZNF784, CTNND2, LHFPL2,
LOC728755, GAL, SULT1B1, ROR1, CMTR1, PLEKHD1, ANKS1B, IPMK, MTUS1, ADAMTS6, NRIP1, HSD17B12, TAB2, EXT1, CRADD, CRACR2A, RNF182, HSD17B14, PRR5, ZNF83, ATP8A1, NLRP1, LOC646762, MTURN, SLC35F3,
CNTN5, PRKCB, GPR65, FREM1, ELMO1, BACE2, ARHGEF28, IRAG2, TMEM131L, PDZRN3, AUH

Link: http://jjwanglab.org/gwasdb/gwasdb2/gwasdb2/go_trait/HP:0001677
